Organism: Xenopus laevis
Source: Alliance of Genome Resources disease annotations
Evidence codes: IEA electronic annotation

Associated genes (2):
- mcts1.L (malignant T-cell amplified sequence 1 L homeolog): implicated via orthology, IEA based on MCTS1 (Hsa)
- mcts1.S (malignant T-cell amplified sequence 1 S homeolog): implicated via orthology, IEA based on MCTS1 (Hsa)

Disease: immunodeficiency 118
A primary immunodeficiency disease that is characterized by increased susceptibility to the development of disseminated mycobacterial infections in infancy, notably after BCG vaccination and that has material basis in hemizygous mutation in the MCTS1 gene on chromosome Xq24.
Identifier: DOID:0061084
Synonyms: IMD118; Immunodeficiency 118, mycobacteriosis; Immunodeficiency 118, mycobacteriosis, X-linked recessive
Parent terms: is a X-linked recessive disease; is a primary immunodeficiency disease
